Organism: Homo sapiens
Source: Harmonizome dataset GeneSigDB Published Gene Signatures
Set type: PubMedID
Association: gene-PubMedID associations by PubMedID of publication reporting gene signature
Measurement: association by data aggregation

Genes (59):
- ACIN1 (apoptotic chromatin condensation inducer 1)
- AKT1 (AKT serine/threonine kinase 1)
- APAF1 (apoptotic peptidase activating factor 1)
- BAG1 (BAG cochaperone 1)
- BAG5 (BAG cochaperone 5)
- BCL10 (BCL10 immune signaling adaptor)
- BCL2L1 (BCL2 like 1)
- BCL2L11 (BCL2 like 11)
- BCLAF1 (BCL2 associated transcription factor 1)
- BID (BH3 interacting domain death agonist)
- BNIP2 (BCL2 interacting protein 2)
- BNIP3 (BCL2 interacting protein 3)
- BRCA1 (BRCA1 DNA repair associated)
- CARD10 (caspase recruitment domain family member 10)
- CASP1 (caspase 1)
- CASP2 (caspase 2)
- CASP8 (caspase 8)
- CDKN1A (cyclin dependent kinase inhibitor 1A)
- CDKN1B (cyclin dependent kinase inhibitor 1B)
- CFLAR (CASP8 and FADD like apoptosis regulator)
- CIZ1 (CDKN1A interacting zinc finger protein 1)
- CLU (clusterin)
- CYCS (cytochrome c, somatic)
- DAP (death associated protein)
- E2F1 (E2F transcription factor 1)
- FADD (Fas associated via death domain)
- FAIM (Fas apoptotic inhibitory molecule)
- FAS (Fas cell surface death receptor)
- GADD45A (growth arrest and DNA damage inducible alpha)
- GMNN (geminin DNA replication inhibitor)
- MCL1 (MCL1 apoptosis regulator, BCL2 family member)
- MYBL2 (MYB proto-oncogene like 2)
- MYC (MYC proto-oncogene, bHLH transcription factor)
- MYCBP (MYC binding protein)
- NDUFA13 (NADH:ubiquinone oxidoreductase subunit A13)
- NFKBIA (NFKB inhibitor alpha)
- PAK2 (p21 (RAC1) activated kinase 2)
- PAK4 (p21 (RAC1) activated kinase 4)
- PAWR (pro-apoptotic WT1 regulator)
- PCNA (proliferating cell nuclear antigen)
- PDCD11 (programmed cell death 11)
- PDCD4 (programmed cell death 4)
- PDCD6 (programmed cell death 6)
- PDCD6IP (programmed cell death 6 interacting protein)
- PTRH2 (peptidyl-tRNA hydrolase 2)
- RAD21 (RAD21 cohesin complex component)
- RHOB (ras homolog family member B)
- SIAH1 (siah E3 ubiquitin protein ligase 1)
- TIMP3 (TIMP metallopeptidase inhibitor 3)
- TNFAIP3 (TNF alpha induced protein 3)
- TNFRSF10B (TNF receptor superfamily member 10b)
- TNFRSF10D (TNF receptor superfamily member 10d)
- TNFRSF12A (TNF receptor superfamily member 12A)
- TNFSF9 (TNF superfamily member 9)
- TP53 (tumor protein p53)
- TP53BP2 (tumor protein p53 binding protein 2)
- TRAF3 (TNF receptor associated factor 3)
- TRAF4 (TNF receptor associated factor 4)
- TRAF5 (TNF receptor associated factor 5)

Set: 17369842-Table1
Study: PMID:17369842
Link: http://genesigdb.org/genesigdb/signaturedetail.jsp?signatureId=17369842-Table1
